# regulation of germ cell proliferation (GO:1905936)

Organism: Caenorhabditis elegans
Source: WormEnrichr library GO Biological Process GeneRIF
Set type: genes linked to the term through PubMed papers that mention both

Genes (52):
- mir-235 (ncRNA)
- vrk-1 (Serine/threonine-protein kinase VRK1)
- daf-2 (Insulin-like receptor subunit beta;Protein kinase domain-containing protein;receptor protein-tyrosine kinase)
- meg-2 (Protein meg-2)
- uri-1 (Unconventional prefoldin RPB5 interactor)
- gmn-1 (Geminin homolog)
- nos-2 (Nanos-type domain-containing protein)
- clk-2 (Telomere length regulation protein clk-2)
- cep-1 (Transcription factor cep-1)
- fbf-1 (Fem-3 mRNA-binding factor 1)
- cnnm-3 (Metal transporter cnnm-3)
- misc-1 (Mitochondrial 2-oxoglutarate/malate carrier protein)
- rsd-6 (Tudor domain-containing protein)
- daz-1 (DAZ protein 1)
- pos-1 (RNA-binding protein pos-1)
- cnnm-1 (Metal transporter cnnm-1)
- atx-2 (Ataxin-2 homolog;Sm domain-containing protein)
- mett-10 (U6 small nuclear RNA (adenine-(43)-N(6))-methyltransferase)
- dlc-1 (Dynein light chain 1, cytoplasmic)
- mrg-1 (Mortality factor related protein 1)
- tcer-1 (Transcription elongation regulator 1;WW domain-containing protein)
- rsd-2 (AF-9 ANC1 homology domain-containing protein;RSD-2 domain-containing protein)
- aak-2 (5'-AMP-activated protein kinase catalytic subunit alpha-2)
- strd-1 (STE20-related kinase adapter protein strd-1)
- egl-17 (uncharacterized protein)
- xnd-1 (X chromosome NonDisjunction factor)
- cdc-25.1 (M-phase inducer phosphatase cdc-25.1)
- lin-35 (Retinoblastoma-like protein homolog lin-35)
- gck-1 (Germinal center kinase 1;non-specific serine/threonine protein kinase)
- daf-16 (Forkhead box protein O)
- mir-35 (ncRNA)
- nos-1 (Nanos-type domain-containing protein)
- fbf-2 (Fem-3 mRNA-binding factor 2)
- glp-1 (glp-1/Notch intracellular domain)
- par-4 (Serine/threonine-protein kinase par-4)
- puf-8 (PUM-HD domain-containing protein)
- lin-12 (lin-12/Notch intracellular domain)
- rfp-1 (E3 ubiquitin-protein ligase bre-1)
- lrr-1 (PIF1/LRR1 pleckstrin homology domain-containing protein)
- rha-1 (ATP-dependent RNA helicase A;RNA helicase)
- gsk-3 (Glycogen synthase kinase-3)
- nos-3 (Nanos-type domain-containing protein)
- mdl-1 (Mad-like protein 1)
- meg-1 (Protein meg-1)
- daf-18 (Phosphatidylinositol 3,4,5-trisphosphate 3-phosphatase and dual-specificity protein phosphatase daf-18)
- mdf-1 (uncharacterized protein)
- pab-1 (Polyadenylate-binding protein)
- dpl-1 (Transcription factor dpl-1)
- lip-1 (Dual specificity protein phosphatase lip-1)
- ubr-5 (E3 ubiquitin-protein ligase UBR5)
- gld-1 (Female germline-specific tumor suppressor gld-1)
- mpk-1 (Mitogen-activated protein kinase mpk-1)
